Transcription factor: CUX2 (cut like homeobox 2)
Species: Homo sapiens
Database: ChEA3 tissue library, upper GI
Content: genes co-expressed with the factor in samples of this tissue

Co-expressed genes (300):
RP11-804H8.5, PHB1P10, RP11-101E5.7, HNF4GP1, AC090804.1, GPR179, SYBU, RP11-723O4.6, GPR21, AC003989.3, RPL36P18, GARIN6, SYT4, AC091654.7, HSPE1P9, SLC23A1, COX6CP17, OVCH1, SCN2A, EPHB1, RAD21L1, LRRTM2, AC006461.2, FREM3, RP11-152F13.10,
ARPP21, SYNGR3, CHODL, STX7, ERVFRD-1, NEFL, GAREM1, ETFRF1, OTOGL, OR6M1, IQCJ, VIP, LFNG, KIF3A, CHRM3, CACNA1E, ASB12, TRIM67, RPL23AP96, ATCAY, UNC5D, ZNF79, ACHE, ABCC8, OR2T33,
OR2T32P, RP11-12N13.1, SCGN, RP11-115M14.1, RPS15P5, DPF3, DIRAS3, TUBB8P6, TMEM132D, JPH4, FBXO46, PGM2L1, KLF2P2, F7, NYAP2, KCTD4, GNG8, DHRS13, IQSEC3, MEMO1P1, SYT7, MAP6, NCAM2, CRABP1, KCNK10,
ARHGDIG, PHACTR3, NPY, RGPD3, PIWIL3, BTBD8, TMEM121B, BEX1, C11orf87, SCN1B, MAML3, NPB, ATP2B2, RP11-361M10.3, ATP1A3, NWD2, CCK, CBLN2, PEBP1, SCN9A, SYT11, UNC80, MAB21L1, RP11-83A24.1, NCAM1,
GABRA3, FLACC1, MAP1B, MAP2, NOL4L, CHGB, CADM2, SEZ6L, RTN1, RBM24, RPS23P2, DPYSL3, GPC5, PPARGC1A, ANK2, OPRM1, RETREG1, GBX2, NALF1, ASPHD1, STMN2, TPTE, HAND2, SLC7A4, MEP1B,
TMEM179, CNR1, CAP2, LHFPL4, KCNA4, GRK3, CCDC74B, RAB5CP1, RPH3A, SCN8A, SCG2, RNF126, TCEAL2, FAM177A1, MYO5A, B3GNT2, GPR27, MLLT11, AC092798.2, PRODH, SLC8A2, YWHAH, ELAVL3, RPL12P27, NAP1L5,
MAPK8IP1, BEX2, HRK, RUNDC3B, AL022397.1, NETO1, RPS3AP34, GDI2P2, TMEM108, UNC79, SMUG1, GRIK1, QNG1, PLPPR2, SLC25A22, CFAP65, CELF4, RP11-2J18.1, RAB39B, UCHL1, ETV1, NANOS3, BEND7, TMEFF2, C19orf81,
RAPH1, SHISA4, XPR1, CLASP2, NRXN1, FAM9A, TTC3P1, SHQ1, RP11-173M1.5, SV2C, GAP43, HS6ST3, PCLO, PALM2AKAP2, CTC-559E9.13, SLC25A4, TUBB2B, RTBDN, RP11-266L9.4, L1CAM, CDKL2, ARK2C, LUZP2, SLC24A1, SNRPEP4,
HM13, VPS33B, FSTL5, ALPK2, YWHAQ, ADISSP, VSTM2B, RP13-33H18.1, GLRB, CELF3, ESS2, REEP1, TBX3, PRR36, CCDC184, MORC3, DCTN2, JPT1, CPNE2, NCOA7, MLC1, NOS1AP, MAPK10, TUBB8P7, KHDRBS3,
GNAO1, STMN4, CYFIP2, MOB2, FCHO1, ATP6V1E2, EFNB3, RCVRN, PTPRR, LTK, SERINC1, PPP2R2B, SDHA, AC104634.3, DACT1, WNT16, SLC25A14, CALM1, KCNIP4, COL26A1, TH, OTUD7A, GNA11, FRRS1L, CNIH2,
GMNC, KLHL1, CALHM5, NTNG2, RRAGB, GOLGA6A, IL27, NDUFC2-KCTD14, NFKBIE, ST8SIA2, CABYR, PENK, AMER2, GTF2H3, ZCCHC12, DYNC1LI2, HACD4, RET, GRM8, SULT1C4, SMPX, C18orf32, TMEM200A, VAT1, RP11-471B18.1,
TUBA1A, PLXNC1, CELF6, MPP2, CACNB3, GSPT2, HOXD3, TMOD2, HLTF, SPAG11B, MIF, AC108925.1, DCX, CAMTA1, NPM2, MSI2, DPYSL5, RP11-332O19.2, ESM1, PCGF1, GDPD5, MYL10, SCN3B, VIPAS39, SORCS3
